GO term: glycerol-2-phosphatase activity
Species: Rattus norvegicus
Database: Gene Ontology annotations
Description: Catalysis of the reaction: glycerol 2-phosphate + H2O = glycerol + phosphate.
Identifier: GO:0047954
Parent terms: is a phosphatase activity
Aspect: molecular function
Evidence codes: IEA electronic annotation; ISO sequence orthology; ISS sequence or structural similarity

Genes annotated directly (2):
- Impa1 (inositol monophosphatase 1): enables, ISS; IEA; ISO
- Impa2 (inositol monophosphatase 2): enables, ISO
